microRNA set: AGGUAGA
Species: Rattus norvegicus
Database: miEAA, miRBase Seed family mature

microRNAs (1):
rno-miR-1839-5p
